Organism: Danio rerio
Source: Alliance of Genome Resources disease annotations
Evidence codes: IEA electronic annotation

Associated genes (1):
- setd1a (SET domain containing 1A, histone lysine methyltransferase): implicated via orthology, IEA based on SETD1A (Hsa)

Disease: early-onset epilepsy 2
An epilepsy characterized by neonatal to childhood onset of generalized tonic-clonic seizures that has material basis in heterozygous mutation in the SETD1A gene on chromosome 16p11.2.
Identifier: DOID:0070471
Synonyms: early-onset epilepsy-2 with or without developmental delay; EPEDD; EPEO2; EPILEPSY, EARLY-ONSET, WITH OR WITHOUT DEVELOPMENTAL DELAY
Parent terms: is a autosomal dominant disease; is a Developmental Disabilities; is a early-onset epilepsy
